Relations of Homo sapiens AMIGO2 in curated interaction databases, through Pathway Commons

AMIGO2 interacts with AMIGO1 (BioGRID) [PMID 12629050]; AMIGO3 (BioGRID/HPRD) [PMID 12629050]; APOA1 (IntAct) [PMID 33845483]; ATG16L1 (BioGRID) [PMID 37689310]; CA9 (BioGRID) [PMID 28692057]; CACNA1A (IntAct/BioGRID) [PMID 21078624]; CDC42 (BioGRID) [PMID 31871319]; CLASRP (HPRD) [PMID 12629050]; GNB2 (BioGRID) [PMID 37689310]; HRAS (BioGRID) [PMID 30639242]; KCNB1 (BioGRID) [PMID 34137443]; KCNB2 (BioGRID) [PMID 34137443]; KRAS (BioGRID) [PMID 34079125]; LAMP1 (IntAct/BioGRID) [PMID 29568061]; PTBP1 (BioGRID) [PMID 26344197]; RAC1 (BioGRID) [PMID 31871319]; RAC2 (BioGRID) [PMID 31871319]; RAC3 (BioGRID) [PMID 31871319]; RHOG (BioGRID) [PMID 31871319]; RHOJ (BioGRID) [PMID 31871319]; RHOQ (BioGRID) [PMID 31871319]; RNF4 (BioGRID) [PMID 29180619]; TGOLN2 (BioGRID) [PMID 35696571]; TMED8 (IntAct/BioGRID) [PMID 32296183].